Organism: Xenopus tropicalis
Source: Gene Ontology annotations
Aspect: biological process
Evidence codes: IBA biological aspect of ancestor; IEA electronic annotation

Genes annotated directly (2):
- prdm1 (PR domain 1): acts upstream of or within, IEA | involved in, IBA
- shh (sonic hedgehog): acts upstream of or within, IEA

Genes annotated directly: involved in, IBA (31):
- wnt9a (wingless-type MMTV integration site family member 9A)
- gata5 (GATA binding protein 5)
- gata1 (GATA binding protein 1)
- wnt4 (Wnt family member 4)
- wnt11 (Wnt family member 11)
- wnt5b (Wnt family member 5B)
- sox13 (SRY-box 13)
- wnt2b (Wnt family member 2B)
- wnt5a (Wnt family member 5A)
- LOC493495 (wnt11 protein)
- wnt9b (Wnt family member 9B)
- wnt7b (Wnt family member 7B)
- wnt11b (wingless-type MMTV integration site family, member 11B)
- gata6 (GATA binding protein 6)
- wnt3a (Wnt family member 3A)
- sox6 (SRY-box 6)
- wnt2 (Wnt family member 2)
- wnt1 (Wnt family member 1)
- gata3 (GATA binding protein 3)
- gata4 (GATA binding protein 4)
- wnt8a (Wnt family member 8A)
- wnt7c (wingless-type MMTV integration site family, member 7c)
- wnt3al (proto-oncogene Wnt-3 like)
- wnt16 (Wnt family member 16)
- wnt8b (Wnt family member 8B)
- wnt10a (Wnt family member 10A)
- gata2 (GATA binding protein 2)
- wnt10b (Wnt family member 10B)
- wnt7a (Wnt family member 7A)
- wnt3 (Wnt family member 3)
- wnt6 (Wnt family member 6)

Further genes annotated to more specific terms (47):
apc, apc2, atoh1, atoh7, batf, crx, ctr9, dhh, eomes, foxd3, id2, ihh, irx1, isl1, isl2, lmo4, LOC100486032, LOC101732669, mga, mnx1, myl2, notch3, olig2, pax3, pax7,
pbx1, snai1, snai2, tbr1, tbx1, tbx15, tbx18, tbx2, tbx20, tbx21, tbx22, tbx3, tbx4, tbx5, tbx6, tbxt, tbxt.2, tcf3, vegt, ventx2, ventx2.2, zic3

GO term: cell fate commitment
The cellular developmental process by which a cell establishes the intrinsic character of a cell or tissue region irreversibly committing it to a particular fate.
Identifier: GO:0045165
Parent terms: is a cellular developmental process; part of cell differentiation
Child terms with annotated genes: cell fate specification (37); cell fate determination (1); T cell lineage commitment (1); glial cell fate commitment (1); muscle cell fate commitment (1); neuron fate commitment (12); stem cell fate commitment (8); cell fate commitment involved in formation of primary germ layer (3)
